Organism: Homo sapiens
Source: miEAA, NPInter precursor

microRNAs (1):
hsa-mir-191

microRNA set: NONHSAG007740
